# ZNF844 (zinc finger protein 844)

Organism: Homo sapiens
Source: ChEA3 tissue library, lymphatic
Content: genes co-expressed with the factor in samples of this tissue

Co-expressed genes (300):
ZNF665, DENND5B, ZNF713, ZNF793, KLB, TCTN1, WNT2B, ZNF321P, CA14, KCNJ14, KIAA1958, UBXN2A, GTF2IRD2, KPNA5, RSBN1L, STMND1, KLHL33, RP11-1348G14.1, TLR7, RP5-994D16.11, CTD-2245F17.3, ZNF843, RP11-15G8.1, DNAAF6, CIMAP1A,
ZNF556, PCDHA4, ZNF791, GSG1, HUNK, KRT42P, ZFP14, AP3B2, TRMT9B, RP11-791G16.2, ZNF587, GRK4, GRAMD4P3, CYP2W1, AFG1L, SNX22, ZNF382, CTD-2583A14.11, USP6NL, SAG, NRL, CCDC38, IL5RA, CYP20A1, MTCO1P25,
DZANK1, ASZ1, ZNF610, SYCP1, ZIM3, ZNF8, GRK3, PCDH11X, NSD1, SLC35E2A, ZC3H11D, SLC35E3, ARID1B, TNRC6B, RNFT2, TRIM72, TREML2, TSPAN10, XPNPEP3, ERV3-1, STRBP, FRYL, ARSG, NANOG, ZBTB8B,
GPATCH1, RNF39, METTL2B, FGF22, AC018755.16, TNFRSF13C, RPS11P6, AGO3, RPL12P8, MDN1, MSNP1, DMXL1, COX6B2, ZNF814, CTD-2651B20.5, RP11-274B21.1, EXOSC6, TMEM239, RSF1, ADGRD2, CRX, ZNF506, UBE2L5, RPL21P122, NEK5,
ZNF625, SH2D3A, TMPRSS12, GOSR1, METTL21A, POU2F1, AP002962.1, TPH1, TMEM192, TAS2R64P, ANKLE2, TUT4, IGHVII-20-3, RP11-428G5.4, ZNF273, BBS5, ATP1A4, RP4-701O16.5, CTD-2207O23.3, TLK2, HLA-DQA1, TMEM236, DMRTC1B, ZNF264, AC019070.1,
NEDD4, ZNF585B, IGLC7, RP11-613M10.9, ADD2, NOL9, CTD-2192J16.24, ZNF439, CCDC81, EPHA10, DISP2, ATP9B, RP1-303A1.1, UGT8, BCAS4, SLC25A41, MIPOL1, ZNF483, UGT2A1, BOD1L1, IQCN, CNN3P1, ZNF326, KRABD2, ZNF124,
LRRC4, ZSCAN12, PMS2P11, ELOCP33, RP11-466F5.9, ZNF268, EIF2S3B, CTB-134H23.2, CTB-134H23.3, SHOC2, IGHV4-59, ZNF559, AL023806.1, CDH15, NIN, RP3-514P16.1, RPS7P14, ZNF564, RP4-791C19.1, ELK4, XXBAC-B562F10.12, PABPC1P10, MAPKAPK5, BCL11A, ZNF487,
TLE3, RP5-994D16.12, SFT2D2, DMRTC1, ZNF347, PPM1K, RP5-935K16.2, U91328.2, TMEM154, JPH4, LRRC37A15P, ZFP82, IGHV3-52, RP11-510I21.1, SLC25A6P6, RP11-307A17.2, ZNF254, AC012066.1, IHO1, ZNF736P8Y, RP11-680E19.1, RP11-215G15.4, IGHV3OR16-12, DOP1B, CHRNA7,
AP000721.4, TRAF6P1, PRRG4, PTGES3P3, NCAPD2P1, ADAMTSL3, BLOC1S6, BCL2, LYRM7, CHGB, MYCBP2, SLX4IP, HNRNPA1P12, PIPSL, FBXW4P1, NBPF17P, CFAP74, SOCS7, IGHV1-58, AC020983.5, GAPDHP1, TADA2B, OSBPL10, DMBT1L1, BANK1,
RP11-435F17.1, CFAP92, RPS10P3, AC016716.1, FAM241A, RP11-51L5.7, MPV17L, CTD-2192J16.20, ZNF283, SETBP1, C15orf40, VN1R1, PALS2, DDX10P2, RP11-314A15.2, CH507-42P11.1, SIPA1L3, RNF5P1, HVCN1, RP11-347H15.2, ARMC3, AC007041.2, RPL32P1, ZNF101P2, UFL1,
RP11-1070B7.3, PTCD2, RASEF, ZNF229, SEL1L3, ZNF440, COL19A1, CCDC30, HSFX1, FAM117B, ZNF493, ZNF570, ZNF639, RP5-828K20.1, RMND5B, MORC4, ZNF551, PCDHGA8, NRADDP, TMEM45A, IGHV4-28, CXorf58, LURAP1, USP34, ZNF329,
STKLD1, IGHV3-72, MAP3K1, CYSLTR1, SHISA9, MARCHF1, P2RX5-TAX1BP3, CLCC1, ZNF546, EFCAB10, RP11-52B19.10, PRKCE, MYCBPAP, XKR9, SLC4A8, ZC3H8, FTO, ZNF26, PLEKHG7, BIRC6, RP11-210K20.6, PDCD6IPP1, SYCP3, RPL23AP82, SRRD
